Familial calcium pyrophosphate deposition ORPHA:1416
Homo sapiens, Enrichr library Orphanet Augmented 2021

Set type: genes associated with a disease
Resource: http://www.orphadata.org/

Genes (102):
ABCA8, ABI3BP, ACTA2, ADAM12, ADAMTS2, ADAMTS5, ADAMTSL1, ADGRL4, ANGPTL2, ANKH, AOX1, ASPN, BGN, BHMT2, BICC1, C1QTNF1, C1R, C1S, CCDC80, CCN4, CDH11, CDH13, CEMIP, COL12A1, COL15A1,
COL16A1, COL1A2, COL3A1, COL5A3, COL6A3, COL8A1, COPZ2, COX7A1, CRYAB, DCN, DDR2, DKK3, DPT, ECM2, FAM180A, FAP, FBLN5, FBN1, FGF1, FGF7, FIBIN, FMOD, FN1, FNDC1, GALNT15,
GPNMB, HEG1, HSPB2, HSPB6, HTRA1, IGFBP3, IGFBP7, IL6ST, ISLR, ITGA1, ITGA11, ITGBL1, KIAA1755, LAMA2, LAMA4, LMO7, LRRC15, LTBP2, LUM, MASP1, MEDAG, MGLL, MRGPRF, MYLK, NNMT,
NRP1, PCDHGA12, PDGFRA, PDGFRB, PLPP3, PLSCR4, PODN, POSTN, PPP1R3C, PRELP, PRRX1, PTPRM, RHOJ, SEMA5A, SERPINE2, SGCD, SH3PXD2A, SOD3, SRPX2, SSTR1, SVEP1, SYNPO, SYNPO2, THBS2, TIMP3,
TNFRSF11B, TNS2
